Organism: Homo sapiens
Source: Enrichr library BioPlex 2017
Set type: proteins that physically interact with the named protein or belong to its complex
Resource: http://bioplex.hms.harvard.edu/

Genes (10):
- CCDC85C (coiled-coil domain containing 85C)
- PYCR2 (pyrroline-5-carboxylate reductase 2)
- LRRCC1 (leucine rich repeat and coiled-coil centrosomal protein 1)
- SKA1 (spindle and kinetochore associated complex subunit 1)
- SKA2 (spindle and kinetochore associated complex subunit 2)
- PPP2R2C (protein phosphatase 2 regulatory subunit Bgamma)
- CCDC85B (coiled-coil domain containing 85B)
- NOL4 (nucleolar protein 4)
- PPP2R2D (protein phosphatase 2 regulatory subunit Bdelta)
- NOL4L (nucleolar protein 4 like)

Gene list: SKA3
